Kinase: SBK1 (SH3 domain binding kinase 1)
Species: Homo sapiens
Database: KEA3, GTEx.coexp library
Content: genes co-expressed with the kinase across GTEx samples

Co-expressed genes (300):
BSN TRIM46 SLC1A6 CADM3 MCF2L STXBP5L STXBP1 CBLN1 RAB37 ANK2 DISP2 KLC2 RPAP2 UNCX TTC7B STMN2 IQSEC2 ACSL6 TBC1D24 LINC02054 PPP2R5B APBB1 PURG FSD1 UBE2QL1
KIF1B KCNA1 RAB15 SRGAP3 LINC00304 TRPM3 AJM1 CRTAM LINC01963 CACNG7 TMC2 PANX2 UNC13C LZTS3 SCN1B ADCY1 GPR162 SV2A TRIM67 SLC12A5 TTC9B SRRM4 CALM1 BRICD5 CACNA1G
KCND2 PLK5 EN2 TUBB4A SNAP25 SNAP91 RPS6KL1 TMEM229B TTBK1 PCBP4 SYT2 NDRG3 OIP5-AS1 CA10 STRC CARMIL3 SCRT2 PTPN4 C14orf132 UBAP1L TMEM266 DIRAS2 ZIC4 MAPK8IP2 TRIM9
GALNT9 APBA2 PCLO SCAMP5 PKD1 NEURL1 RBFOX3 CALN1 CDH18 HTR5A FAM241B CAMK4 SYT4 VSX1 CAMK2B RGS11 PTPRR PDZD7 FAM171A2 IGLON5 DNM1 NRXN2 CCDC177 PRR35 NEUROD2
SKOR1 PHYHIP FAM131B ZIC5 NPTX1 ANK1 TFAP2E YPEL4 CLSTN3 MYT1 ASIC3 SHF ADGRL1 NDUFA6-DT GDI1 ADD2 POLR3F POLB CRTC1 KCNJ3 GPR158 ATP2B3 NREP ABHD14A MAPK8IP3
RIT2 CDH22 IGDCC3 BEND6 CEND1 MMP24 GABRB2 CDK16 CELSR3 SPOCK2 GRIPAP1 KCNAB3 CACNA1B CLVS2 SNCB RHBDL1 MIR124-1HG ELAVL3 SLC35F4 BARHL2 PCDHA5 NKAIN1 RIMS1 ALS2 LINC02552
RNF112 GDAP1L1 FSTL5 ZBTB18 TMEM59L CELF4 TLX3 ZIC3 KCNJ9 GABRD CDH15 PPM1H DGCR5 ARHGDIG SCN2A GRIA4 WSCD2 NEUROD1 ATP6V1G2 PPP1R3F MAP3K9 CAMKK2 KCNA2 REEP2 FBXO44
PPIP5K1 KCNC1 IGSF21 NOS1AP PRKCZ AAK1 MADD KCTD2 FAM131C VN1R1 SLC8A2 MTCL1 ST8SIA5 LHFPL4 ZNF382 SYT3 ACTL6B GRIN2C PRRT1 KNDC1 PCDHGC4 RASGRF1 CCDC175 CPNE9 CAMK2N2
GPR137C ADAM22 RIPPLY2 GALNT13 GNG13 SV2B UNC5A RAB26 GPR83 KCNJ12 GABRA1 ATP2B2 CDH10 NTM STX1B TDRKH-AS1 KCNQ2 RTN1 DNM3 NMNAT2 PVALEF ZFYVE28 KRTAP5-AS1 XKR7 AP3B2
KIAA0513 CACNA1A OPCML GRIK2 PVALB CNPY1 ARK2C NDRG4 IQSEC3 KLC1 MAPT MICAL2 AMER3 PPFIA4 PRRT2 B4GALNT1 MAPK9 GRM4 ANK3 PRR36 LINC02693 GPRIN1 SPTBN4 KCNT1 MAGEE2
TIAM1 GRM1 PAX6 ENO2 MAST1 RTN4R TMEM145 AGAP2 KCNK9 GOLGA7B UNC80 FGF17 VPS53 TMEM178A ABCG4 ZIC2 AMIGO1 SYNGR1 ADAM11 AKAIN1 SMIM13 PDZD4 PCDHA8 SLC6A7 CKMT1B
KCTD8 SH3GL2 PSD3 SRRM3 TMEM132E BEGAIN CACNG2 TUBA8 BARHL1 CAMTA2 TMEM161B-DT SCN2B SAMD14 PAK5 MEGF11 ATP6V0A1 TMEM151B CLSTN1 ARHGEF33 CPLX2 CNKSR2 ACAP3 HPCAL1 SLC35F3 BRSK2
